Organism: Homo sapiens
Source: DGIdb

Targets (4):
- CASP2 (caspase 2): inhibitor; GuideToPharmacology
- CASP3 (caspase 3): inhibitor; GuideToPharmacology
- CASP7 (caspase 7): inhibitor; GuideToPharmacology
- CASP8 (caspase 8): inhibitor; GuideToPharmacology

Compound: COMPOUND 4 [PMID: 12408711]
